# KLF10 human tf ARCHS4 coexpression

Organism: Homo sapiens
Source: Enrichr library ARCHS4 TFs Coexp
Set type: genes whose expression correlates most with the named gene across public RNA-seq samples
Resource: http://amp.pharm.mssm.edu/archs4

Genes (299):
KBTBD2, CHRNA10, RP11-361M10.3, H2BC8, CSRNP1, EGR3, HBEGF, MIER1, P2RX1, NPR3, PIK3C2G, CEP20, COL24A1, KLF7P1, RP11-435F17.3, ELF1, TRIB1, KLF11, HNRNPA1P72, GADD45A, FAM86KP, EFNA1, PKD1L3, RGS17P1, CAT,
RIPK2, HLA-W, ACCS, KLF9, TRBVB, TRIM69, KLF4, KCNK17, ZBTB1, FCGR1BP, CD79B, MCL1, SMARCE1P3, XXBAC-BPG248L24.12, SENP3-EIF4A1, RP11-265B8.5, MAP3K8, TRIM38, PAK6, HIPK1, DDX3X, GTF3C4, ZNF597, TAMALIN, AC108039.3,
FAM30C, TPM3, ANKRD65, SF3A3P2, INTS2, ARRDC2, HADHB, BZW1P2, H4C8, RGS2, AMD1, H2BC21, LYZ, CLINT1, UBE2FP1, GADD45B, CTD-2060C23.1, ETS2, RRM2P3, NFKBIA, FAM30B, EIF5, RP11-434I12.5, PCBP2P1, FOS,
CRBN, SDE2, USP6, MTF1, H3-3B, PSMB8, RP11-146B14.1, C19orf67, SOCS2, ZBTB21, RPS2P44, UBE2J1, RP11-589F5.4, CD69, CD34, PLEKHF2, EEF1GP8, GNA15, ATF3, ETV3, COMMD3-BMI1, RP3-477O4.5, RAB10, SPTY2D1, SLCO1B7,
NR3C1, ATP11C, CXorf65, ANKRD28, RBM39, PLK3, PPM1D, SBDS, MSRB3, PTCHD3, RPL22P19, HLA-DRB7, RNF139, RPS4XP18, SYPL1, RP11-298A10.2, DYNLT2, MUL1, RBBP6, SERTAD1, PRKAG2, RPS15AP36, RP13-638C3.6, SPINK2, AC090286.2,
EEF1GP7, NFE2L2, YPEL2, KLF6, ICAM4, NR4A1, TAPBPL, ASS1P1, ZBTB43, ZNF137P, CHD2, MAPKAPK3, DYRK1A, H4C10P, DNAJC18, RP11-681L4.2, NONOP2, HLA-DMA, SELENOS, CHMP1B, ZFC3H1, RP11-482L11.1, NR4A2, NFKBID, PABPC1P7,
AHR, IKZF4, EIF3IP1, RGCC, SLC38A2, OVGP1, CTD-2666L21.1, EGR1, CTC-575D19.1, CHRAC1, IRAK3, OTUD1, VMP1, NLRP3, OR2B6, MICD, SIK1, PPCS, TIPARP, PIGA, RP11-295H24.3, NR4A3, TRIM31, FAM231D, EEF1GP3,
STK24P1, DAZAP2, ETF1P1, PRKAA1, TMEM35B, RPL3P2, BTG2, RUNX1, LAPTM4A, DDX5, DUSP10, MYADM, GZF1, ATP8B4, GUSBP6, ITPRIP, AC008264.4, BNIP3P18, RP11-10L12.2, DYTN, RP13-93L13.1, MMUT, FOSB, BTK, BMI1,
SYK, PLP2, ZNF430, HIF1A, ANXA1, PPTC7, TENT5A, OR51K1P, MED13L, AVIL, BCL6, RP11-278L15.6, TAP2, OR8S1, MEF2D, CLTCL1, FLT3, UBC, ZFP36, ATXN1L, SERPINB8, CCNG2, PIM3, BHLHE40, DUSP5,
OSER1, CYSLTR2, ZNF263, PTGFR, HSBP1L1, DNTT, MAP3K2, U91328.2, ARRDC4, PLK2, FCHSD2, TES, ZC3H12A, TEC, KRT8P11, ARL5B, TMCO6, HLA-DPA1, RP11-344P13.3, JMJD6, MTND4P32, POLR1HASP, CH507-42P11.8, AREG, RP1-34B20.4,
GRK7, CREBRF, COMMD3, CAST, SEC31A, LYSMD3, KIAA1143, PPP1R15B, VDAC1P2, FOSL2, PPP1R2P1, SGK1, HSPE1P26, PCF11, GNA13, FNDC7, IER5, RBM3, NFKBIZ, DDIT3, EIF1, PER1, KRT18P57, MYLIP, ZNF800,
EPC1, MIDEAS, KRTAP12-3, ANXA7, RABGEF1, TENT2, CLK1, LLPH, COQ10B, CDCA4P4, ELK3, TMEM38B, ZNF207, PRSS2, CD83, IRF2BP2, HLA-DRA, KLF4P1, B3GNT5, CD302, PURB, CD74, RP11-690D19.1, RBM11
